# Cancer stem cell, Undefined, Prostate Cancer

Organism: Homo sapiens
Source: CellMarker 2.0
Tissue: Undefined
Condition: Prostate Cancer

Marker genes (30):
- Hoechst 33342: review (PMID 27866420)
- KRT14 (keratin 14): reported as CK14; review (PMID 27866420)
- CTNNB1 (catenin beta 1): review (PMID 27866420)
- SMO (smoothened, frizzled class receptor): review (PMID 27866420)
- SLC22A3 (solute carrier family 22 member 3): reported as OCT3; review (PMID 27866420)
- MAF (MAF bZIP transcription factor): company (PMID )
- MYC (MYC proto-oncogene, bHLH transcription factor): reported as c-Myc; company (PMID )
- AMACR (alpha-methylacyl-CoA racemase): company (PMID )
- Integrin alpha2beta1: experiment (PMID 19908230); review (PMID 19016515, 21075331, 21125672, 27866420, 29391738)
- TRA-1-60: company (PMID )
- KRT8 (keratin 8): reported as CK8; review (PMID 27866420)
- BCL2 (BCL2 apoptosis regulator): review (PMID 27866420)
- BMI1 (BMI1 proto-oncogene, polycomb ring finger): company (PMID ); review (PMID 27866420)
- ALCAM (activated leukocyte cell adhesion molecule): reported as CD166; company (PMID )
- PROM1 (prominin 1): reported as CD133; company (PMID ); experiment (PMID 19908230, 23781140, 26611661); review (PMID 19016515, 21075331, 21125672, 27866420, 29391738)
- KRT5 (keratin 5): reported as CK5; review (PMID 27866420)
- CD44 (CD44 molecule (IN blood group)): company (PMID ); experiment (PMID 19908230, 23781140, 26611661); review (PMID 19016515, 21075331, 21125672, 27866420, 29391738)
- Ki67: review (PMID 27866420)
- CK18: review (PMID 27866420)
- CASP3 (caspase 3): reported as SCA-1; review (PMID 27866420)
- ALDH1A1 (aldehyde dehydrogenase 1 family member A1): reported as ALDH1; company (PMID ); review (PMID 21125672)
- CKAP4 (cytoskeleton associated protein 4): review (PMID 27866420)
- BrdU: review (PMID 27866420)
- CD24 (CD24 molecule): company (PMID ); review (PMID 21125672)
- CD151 (CD151 molecule (Raph blood group)): company (PMID )
- EPCAM (epithelial cell adhesion molecule): company (PMID )
- ITGA6 (integrin subunit alpha 6): reported as CD49f; review (PMID 27866420)
- ABCG2 (ATP binding cassette subfamily G member 2 (JR blood group)): company (PMID )
- IFI27 (interferon alpha inducible protein 27): reported as P27; review (PMID 27866420)
- POU5F1 (POU class 5 homeobox 1): reported as OCT4; review (PMID 27866420)

Papers: Stem cell markers: insights from membrane proteomics?. Proteomics 2008 (PMID 19016515) | The effects of telomerase inhibition on prostate tumor-initiating cells. International journal of cancer 2009 (PMID 19908230) | Stem cells in normal development and cancer. Progress in molecular biology and translational science 2010 (PMID 21075331) | Cancer stem cells: problems for therapy?. The Journal of pathology 2010 (PMID 21125672) | Enrichment of prostate cancer stem-like cells from human prostate cancer cell lines by culture in serum-free medium and chemoradiotherapy. International journal of biological sciences 2013 (PMID 23781140) | Novel approach to target cancer stem cells for therapy. Medical hypotheses 2015 (PMID 26611661) | Cancer stem cell-targeted therapeutics and delivery strategies. Expert opinion on drug delivery 2016 (PMID 27866420) | Cancer stem cells: An insight. Journal of oral and maxillofacial pathology : JOMFP 2018 (PMID 29391738)
